microRNA: hsa-miR-342-3p
Species: Homo sapiens
Database: DIANA-TarBase v9

Targets supported by CLASH (2):
ISOC2, RPS3A

Targets supported by CLASH, HITS-CLIP (1):
XPOT

Targets supported by CLASH, PAR-CLIP (1):
- CCND2 (cyclin D2)

Targets supported by Chimeric fragments (2):
- JARID2 (jumonji and AT-rich interaction domain containing 2)
- VAPA (VAMP associated protein A)

Targets supported by Chimeric fragments, HITS-CLIP, PAR-CLIP (1):
CLTC

Targets supported by Chimeric fragments, PAR-CLIP (1):
CALM2

Targets supported by HITS-CLIP (520):
AACS, ABI2, ACAD10, ACAD9, ACAP2, ACSL4, ACTR3, ACVRL1, ADAM10, ADAM17, ADAMTS10, ADCY9, ADIPOR2, AEBP2, AGL, AGO4, AIFM1, AKAP9, ALDH1L1, AMPD2, ANGPTL2, ANO8, ANXA7, AP1B1, AP1G1,
APLP2, ARAP3, ARF3, ARFGEF2, ARHGEF17, ARHGEF28, ARID1B, ARID5B, ARK2N, ATF6, ATF7IP, ATP11A, ATP11B, ATP2B1, ATP2B3, ATP6V0B, ATP8A2, ATP9A, ATPAF1, ATRNL1, ATXN7, BAG5, BCL10, BCL2L1, BCL6,
BCL9, BMPR2, BNIP3, BPTF, BRAF, BRF1, BTBD7, C1GALT1C1, CAD, CAMK2N1, CAPRIN1, CASP6, CAT, CAV1, CCAR2, CCDC85A, CCNL2, CCNT2, CCNY, CCSER1, CDC37, CDC42, CDK5R1, CDK5RAP3, CELSR1,
CELSR2, CEPT1, CFH, CHD4, CHD9, CHRM2, CHUK, CLASP1, CLDND1, CLMP, CLSTN2, CLYBL, CMIP, CNTN2, CNTNAP2, CNTNAP5, COA7, COPS6, CORO1B, CORO2B, COX6B1, CRIM1, CSRP2, CTCF, CTTNBP2,
CUL3, CYP26B1, DCAF5, DCUN1D1, DDA1, DDHD2, DDX50, DHX30, DIP2A, DIS3L, DLX5, DNAI7, DNAJC18, DOCK9, DPYSL3, DSTN, DUSP6, DYNC1I2, DYNC1LI1, DYNLL2, DYNLRB1, EFEMP1, EFNA5, EGLN1, EGR1,
ELOVL4, ENPP4, ENSG00000256950, ENSG00000257411, ENSG00000266086, ENSG00000270149, ENSG00000272822, ENSG00000285130, ENSG00000285238, ENSG00000286239, ENSG00000286268, ENSG00000287856, ENSG00000289694, ENSG00000289697, ENSG00000289720, ENTPD6, EOMES, EP300, EPG5, EPHA3, EPHA6, EPHB6, ERBB2, ERMARD, EXOC5,
EXOC8, EXOSC6, FAHD2A, FAHD2B, FAM117A, FAM171B, FAM222B, FAT4, FBN1, FBXO32, FBXO41, FKBP14, FLII, FLNB, FOXQ1, FRMD4A, FSD1, FUT8, FUT9, FZD3, GALNS, GALNT2, GAPVD1, GBA2, GCH1,
GCLM, GFRA2, GGA1, GGA3, GGCX, GID8, GIT1, GNS, GOLGB1, GOLM1, GPD2, GPR155, GRIN1, GRIN2A, GSPT1, HARS2, HELZ, HERC4, HIF1A, HIPK2, HIPK3, HOOK1, HSPA4, HSPBP1, HYCC2,
ID4, IDH2, IGF1R, IGF2R, IL6ST, ILRUN, INO80, INO80D, INPP5F, INSIG1, IPO13, IPO5, IQSEC2, ITGA7, ITGB2, ITGB5, ITPRID2, KALRN, KAZALD1, KBTBD8, KDM2B, KDM5A, KIAA1217, KIF1A, KIF23,
KIF3B, KIF3C, KIN, KLF15, KLF7, KLF9, KLHL13, KMT2C, KRABD3, LAMA2, LAMA5, LAMB2, LAMP5, LANCL2, LARP4B, LGMN, LGR5, LIFR, LOXL2, LRFN5, LRP2, LRP8, LRRK2, LUC7L3, LYZ,
MADD, MAN2A1, MAP3K1, MAP4, MAP4K4, MAPKAPK5, MAPT, MARCKS, MARK1, MARS1, MCM3AP, MED12, MEF2D, MEGF10, MEGF9, METAP2, MEX3A, MINAR1, MINK1, MIOS, MLEC, MRPL14, MRPL15, MRPL39, MRPS7,
MSANTD3, MSANTD3-TMEFF1, MT-CO1, MTDH, MYBPC3, MYCBP2, MYO6, MYSM1, NABP1, NAMPT, NAV2, NBEA, NBR1, NCBP1, NCEH1, NCOA2, NCOA7, NDUFAF4, NDUFB5, NEUROD6, NFATC3, NIPBL, NMNAT2, NOC3L, NOTCH3,
NR2C2, NR3C1, NR3C2, NRARP, NRF1, NRXN1, NSF, NUFIP2, NUP133, NUP188, OBSCN, OPCML, OPHN1, OR2L2, PACSIN2, PAFAH1B1, PARP6, PCGF2, PCMT1, PCNT, PCNX1, PDE4B, PDGFRA, PDK4, PDS5B,
PFKL, PGBD2, PGRMC2, PHC2, PHC3, PHF14, PHF3, PHIP, PHLPP2, PIANP, PIAS1, PITPNM2, PIWIL4, PJA2, PKHD1, PKP4, PLAT, PLCH1, PLEKHG5, PLPPR4, PLXNA2, POFUT3, POLA1, PPP1R13B, PPP6C,
PRRT1, PSMB3, PSMB4, PSMD9, PTK2, PTOV1, PTPN13, PTPRO, PTPRT, PUM2, PURA, PWP1, PXN, PYGO2, QARS1, RAB7A, RAD23B, RAPGEF2, RASA1, RASGRP2, RBFOX2, RBM14-RBM4, RBM23, RBM33, RCBTB1,
RER1, RGS4, RHBDF1, RICTOR, RMDN3, RNF19A, RPS29, RPS6KA1, RPS6KB1, RSBN1, RTEL1-TNFRSF6B, SAMD4A, SCAMP1, SCAMP4, SEC14L2, SEC16A, SEC61G, SEPTIN3, SEPTIN7, SERPINE1, SERPINE2, SETD3, SETD5, SETDB1, SFMBT1,
SHISA6, SIK2, SIN3B, SIRT1, SLC23A2, SLC2A1, SLIT1, SLIT2, SLITRK4, SLTM, SMG5, SOCS5, SORL1, SOX6, SPAG7, SPAG9, SPOCK2, SPTBN1, SREK1, SRF, SRGAP3, SRP68, SS18L1, SSBP3, SSTR1,
STAB1, STRAP, STXBP1, SUPT6H, SUSD1, SYN3, SYNGAP1, SYNJ1, SYT4, TAF11, TBC1D1, TBC1D14, TBC1D9, TBCK, TBR1, TCEAL5, TCF12, TEF, TGFBR2, TGFBR3, THRA, THSD4, TLE1, TLE4, TLK2,
TLNRD1, TMED10, TMEFF1, TMEM115, TMEM130, TMEM33, TMT1A, TMX2-CTNND1, TNFRSF6B, TNKS2, TOE1, TP53BP1, TRIM9, TSLIG1, TSLIG3B, TSPAN7, TTC7B, TXLNG, UBE2H, UBE2K, UBE2O, UBR3, UBXN4, UGCG, UNC13B,
UNC45A, UPF1, UQCC1, USP25, USP32, USP7, VARS2, VCPIP1, VEGFA, VEZF1, VPS13A, WBP11, WDFY1, WDR11, WDR3, WDR62, WFS1, WRAP73, WWC3, XPO1, YEATS2, YES1, YOD1, ZBED6, ZBTB16,
ZBTB5, ZC2HC1A, ZCCHC24, ZDHHC21, ZDHHC7, ZEB2, ZFR, ZFY, ZMAT2, ZNF189, ZNF384, ZNF426, ZNF462, ZNF543, ZNF618, ZNF641, ZNF746, ZNHIT1, ZNHIT6, ZSWIM6

Targets supported by HITS-CLIP, PAR-CLIP (114):
SPEN, SPRY2, CELF1, ANKRD52, DYNC1H1, PRPF8, GNAS, SLC20A1, COPA, LCOR, KLF6, ING1, BRD4, ADAM9, TYRO3, AP2M1, TAF5L, TOX4, DUSP5, ATXN2L, BIRC6, NRDC, GTF2A1, TUFM, DHX8,
WDR45B, KIF21A, PHF6, EPC1, MTPN, ERBB4, GPATCH8, ARF1, FN1, PTEN, LASP1, MYO18A, TPR, NUP93, ZNF142, DSP, CTNND1, TMEM101, MTHFD2, SP1, NUCKS1, AHSA1, ARL5B, ITPR3, SMAD3,
KCNH2, HGS, G3BP1, EPAS1, FBXO9, VDAC2, DUSP18, PA2G4, PIP4K2B, ZBTB18, XPO7, ADAR, HECTD1, MRFAP1, CHD3, THBS1, NSD1, GGCT, BTBD1, SECISBP2L, UBQLN1, AAMP, RMND5A, FBXL19, TRIM28,
UBR4, LATS2, LDLR, WDR6, F11R, E2F3, ADCY6, KDM6B, GNL2, HERC1, CPD, GATAD2A, DIAPH1, SRRT, TANC2, CTR9, KIF1C, FLT1, TNKS, RREB1, PCBP2, CTSL, NR1D2, NFAT5, PLEC,
UCHL1, SMARCAD1, CORO1A, SEPTIN9, ARFGEF3, ARL8B, KDM2A, SERINC2, MAP1B, SF1, ZDHHC5, AP2B1, MACROH2A1, PCNP

Targets supported by HITS-CLIP, PAR-CLIP, qCLASH (1):
- IER3 (immediate early response 3)

Targets supported by HITS-CLIP, qCLASH (3):
DDX49, SLC35F5, ACVR1B

Targets supported by Luciferase Reporter Assay (1):
- SREBF2 (sterol regulatory element binding transcription factor 2)

Targets supported by Luciferase Reporter Assay, PAR-CLIP (1):
- SREBF1 (sterol regulatory element binding transcription factor 1)

Targets supported by Microarrays (1):
MGMT

Targets supported by PAR-CLIP (829):
CANT1, TSC2, ZNF664, TET3, XYLT2, EEFSEC, AATF, NPM3, FAT2, WDR77, EEF1G, CPSF7, SLC39A14, KLHL36, MBNL2, CCNF, NME1, MDH2, EIF4E2, SCRIB, FZD6, USP36, SNX27, CKAP2, PARK7,
PLOD1, SLC38A2, TLE5, SF3A3, ACACB, RGL2, FNBP1, MID1IP1, SRSF1, ANKLE2, DRC4, PLXNA1, RAC1, PTPN12, CCND1, PAFAH1B2, BMF, DFFA, DNAJB1, IRS2, EARS2, HNRNPM, HACL2, ZC3HAV1, ABCC5,
EMG1, SOD1, CD44, HSPH1, RNF40, RCOR1, ANKHD1-EIF4EBP3, UBAC1, CSGALNACT2, DAG1, LACC1, DSE, AZIN1, GRWD1, ACTB, SLC39A6, CDCA7, SYMPK, KCNJ5-AS1, UBE2D3, ATP5MJ, SF3B3, EPHA2, ATP5F1B, RBM39,
MYOF, PDCD11, PIP5K1C, TRIP12, RHOBTB1, EPDR1, PPP1R9B, ZNF121, CALM3, ZNF282, TOP1MT, SPRED2, RNF220, KIRREL1, SHC4, RPL8, MAP3K20, OLFM1, EEF1A2, SLC18B1, BAHD1, VPS33A, SUSD6, DENND3, DDX5,
ATAD3A, TRMT5, GJB3, TICRR, SETD7, ABCF2, ELF3, LETMD1, CINP, CLEC17A, DST, NFKBIB, UBE3C, ATXN7L3, AGO2, HSP90B1, SDR42E1, FBXO28, PSMA4, WNT3, ACAT1, PHF13, RNF34, CBS, MYPOP,
TBKBP1, DENND5A, ARRB2, MTG2, MED13, MDM4, CMTM3, YTHDF2, MCM6, IFIT5, SF3A1, RAN, POGK, AGPAT5, ASPH, NQO1, SMARCA4, PGD, UBE2G1, CHCHD10, SMC1A, CLIP1, AKIRIN1, VPS37B, DLG5,
CRYZ, XPC, LAMC2, YTHDF1, ZNF740, MAST2, VEZT, AXL, STAU1, MKRN2, POLR2B, WWC1, POLR1D, ARHGEF2, COPG1, ZNF79, CFAP418, POGLUT1, GAPDH, COMMD4, JMJD1C, MDN1, TGS1, COQ8B, AHDC1,
CUL7, CLSTN1, ZNF568, MIA3, ZNF219, YTHDC1, LYPD3, LOC128125822, JMJD6, RNF157, ZFP91, AMMECR1L, TPM1, POLR1B, CREBZF, UBE2W, TNFRSF1A, TMED7, EIF4A2, PSMB6, SLC25A23, STARD7, WDR18, IPO7, ACTG1,
ANKRD11, GRSF1, PRDM1, ZNF263, SPECC1L, TACC3, TET2, HUWE1, FASTKD4, RABGAP1, ZFHX4, RSPH3, DCUN1D5, SF3B1, GMPPB, KLHL18, GSTP1, RETREG2, CDK12, ZCCHC8, UBAP2L, PPP3R1, CFAP65, HAT1, GRN,
SNAPC4, NSD2, RAD51AP1, GBF1, FOXP4, ZNF850, AP1S1, APP, PRRC2B, PIEZO1, HS6ST2, ZNF805, CRY2, LIN7C, LSR, SURF4, APBB2, KLHL15, FLYWCH1, PERP, NCK1, ADRA1B, MCM4, ZBTB39, CPSF1,
HDGF, PNPO, YAP1, NEURL4, PTBP3, MED8, MLLT6, IARS1, WNK4, SLC44A4, PSAP, SLC6A6, GSDMA, DGCR2, CC2D1A, ZBTB20, FOXK2, BTRC, AP3D1, CDC123, TGIF1, PPFIA1, PRP4K, NBPF10, SLC39A1,
ERCC6L2, WDR24, RNF141, ADH5, ADD2, DDX18, NUDC, UBL4A, MACIR, MAP3K21, CBFB, DAPP1, CXCL8, GFPT1, ZBTB4, NAB2, E2F2, CFL1, TTYH3, DNAJC7, NEK9, DBN1, POLE3, CIC, PMM2,
LMNA, RPA1, CYRIB, WARS1, NDC1, PDIA6, KMT2E, CIRBP, GUSB, KIF5C, KCNC4, SCRN1, PWWP2A, USP49, ZMYND11, TUBB, NFKBIA, CBX2, LRP10, BCLAF1, NUDT21, WBP1L, RSRC2, DSC2, ATP5F1A,
MLLT10, NOP10, MCM5, HIVEP1, RAC3, ZNF430, SF3B4, POLR2J, MAK16, CHPF, NF1, OCLN, NUP210, GTF3C3, MUC5B, UBAP1, KAT2A, RAB14, UBTF, IP6K2, CLOCK, SINHCAF, ZNF644, TMTC2, EI24,
SLC7A5, STT3B, ERC1, SHISA5, GTF3C5, UBE2L3, ZNF7, NACC2, UBE3A, PRR14L, TP53INP1, SNRNP70, MATR3, QSER1, FOXK1, RAE1, RBM22, CNOT1, TLE3, ASAP1, TMEM94, FKBP10, PSMD1, HNRNPA2B1, LGALS3BP,
ERF, PTPRK, MAVS, ACSL3, RPL23A, SERINC5, MAP4K3, USO1, EFTUD2, DYNC2I2, DHX16, UBA3, PLP2, PKM, NES, THNSL1, MYCBP, CBX3, MBNL3, AKIRIN2, DNMT1, PES1, UFD1, BLTP2, SEC62,
PEA15, CD81, SOCS7, GTSE1, AMOTL1, HNRNPU, KIAA0930, RNF214, SNRNP40, MYO1C, CSNK1G1, SLC44A1, UNC13C, SH3BP4, KPNA2, LSG1, USP22, FCGRT, ZNF343, FAM193B, KCTD8, FBRSL1, SLC35E1, FURIN, NUDCD2,
PKIA, SLC15A5, VCP, TRIM2, VPS35, TOP1, TRAM1, ACVR2B, MED13L, CTPS1, CASP3, LDB1, N4BP3, DHX40, DAXX, TSPYL4, EDC4, SPRYD4, PALM2AKAP2, YKT6, HDLBP, PNISR, HEPHL1, CD276, SLC25A3,
USP5, HCFC1, TRIM36, KHNYN, ANKHD1, CACNA1H, RLF, RPL37, PTPRU, ERGIC1, NCKAP5L, MST1R, CBX5, PSME3, SMYD1, SBNO1, NOL7, GPRC5A, ZNF623, CKB, DUSP7, TOB2, CCNT1, CEP170B, SNRNP200,
WDR35, ALG11, EP400, ZNF275, BUB3, PIGM, PPARGC1B, RUFY1, UBE2R2, ZNF460, ALG1, FBXO31, PPRC1, SHC1, NUCLEOLIN, UBA1, C11orf24, CPS1, AGO1, TAOK1, RUVBL2, DDX20, PCDHA3, CRTAP, ZFP36L1,
GNB2, TRA2B, ARID4A, SRPK1, PRPF31, PTPRS, HNRNPH3, RGS14, ETFA, GIGYF1, MAPKAPK2, CHD6, WRAP53, RUSC2, MASTL, MCM2, SCD, ACTN4, OTUD5, AP5B1, SART3, C6orf62, ELFN2, SPATA13, PRKDC,
VGLL4, PAXBP1, SH3RF1, SRI, KHDRBS1, VARS1, ZHX3, RMI1, IRS1, RPL4, PRRC2A, PDLIM5, ZNF470, RRP12, FECH, ATF5, CHD8, PLEKHM2, LENG8, DDX47, ARHGAP30, DCAF15, SNRPD3, REV3L, PFKP,
MBD5, NBL1, CKAP2L, PPP2R1A, GPRC5C, TFRC, FBLN1, TNFRSF21, PIWIL1, PRRC2C, STK38, AGRN, FAT1, TASOR2, GRIK5, MTF1, SLC38A5, TENT5C, HAX1, SBF1, COLGALT1, MYH9, ARHGEF19, NFE2L1, SRCAP,
SAP130, RCE1, RPL30, RECQL4, ANKRD40, TRAF4, KPNB1, THSD7A, RNF149, MBD6, PPM1F, RPRD2, CCNG1, RNF187, IDI1, LMNB1, MED20, MAPRE1, XRCC6, SLC4A11, ASH1L, FKBP9, MEPCE, MTCL2, BAG6,
CEP120, MLPH, KMT2D, ZNF709, ZNFX1, CLDN3, LEO1, UBXN7, TMEM185B, ZNF326, HNRNPK, CIZ1, PRC1, VPS4A, ATG101, KDM5C, FLNA, CPSF6, KIAA1614, SPATA33, ENSG00000250644, JAG1, NECTIN2, PRDM15, DDX23,
TNRC6B, MINDY1, HIP1, PRPF3, GLO1, TRMT2A, STK10, STAMBP, MIDN, PNN, ZNF385A, OPN1SW, EEIG1, MALSU1, CAVIN1, EIF3B, FOXA3, DDX54, SLC30A5, EXT2, LBR, SSH2, SLC10A7, HMGN3, LRP12,
ARHGEF12, DCTN1, TRIM25, ZBTB38, FASN, DNAJB14, KIF5B, UBAP2, LDHB, ZCCHC17, DDX24, CCDC88A, FGFR2, MRTO4, CD109, CMTR1, AKAP17A, SYNCRIP, TES, ITPK1, CAPNS1, STK35, NOTCH2, DYRK1A, TUBB4B,
PTGFRN, ZNF624, TPT1, STARD10, CTNNB1, SNRPD1, SNX31, NUDT16, SHLD3, NFIC, TRIB1, RIPOR1, PLEKHG3, LETM1, YY1, EXTL3, TUFT1, CCNDBP1, GCC1, YWHAG, TRIM33, MARCHF5, PYGB, WASL, CERT1,
PLOD3, HSP90AB1, TTLL4, PCM1, DHCR24, EIF4G1, RAB35, ZNF697, TIMELESS, FYTTD1, HELZ2, CA11, ARFGEF1, OTULIN, OAZ1, PODXL, RTL6, USP15, KRT80, MET, PIM3, AKAP12, RHOT1, ZNF652, ZNF763,
KIAA0232, CDKN1A, TMPRSS6, ACTR2, USP48, MAP1S, SSH1, MFNG, DDR1, EEF2, OSBP, QSOX1, OS9, NUP85, PSMC6, MEGF8, CNOT7, GAN, PLCB3, RBM12, DNMBP, DKC1, FAM53B, TUBA1B, MATCAP1,
KMT2B, BMP4, ADNP, GRINA, DAZAP1, PARP1, GEMIN5, SZRD1, EIF2AK4, KATNIP, CCT3, SEC63, SPINT2, CACNB2, FOCAD, SESN1, ADD1, TGM2, PANK3, ITGB4, PEX11A, SFN, B4GALNT1, ZC3H13, BAZ1A,
RHOA, NFATC1, RRP15, ZCCHC14, SLC7A1, CBX4, SDC4, NRAS, PTPRF, NDRG1, MIEF1, ATP2B4, HSPA4L, TERF2IP, TRIB3, CACTIN, RAC2, TAF4, KAT6A, SIDT2, TBC1D24, CDK17, SRSF3, DOCK5, ZBTB7B,
ATXN1L, EMC7, RNF11, ATF7, CCDC92, HSP90AA1, NADK2, SETX, RAG1, GOLGA7, GORASP2, PIM2, DNMT3B, SLC16A1, TLN1, SUPT16H, CNOT4, EHMT2, CPNE1, CREB3L2, LRFN2, SLC1A5, DDX19A, TK1, ZBTB40,
RNF115, AZGP1, FLNC, RUFY2

Targets supported by qCLASH (4):
- ENSG00000198211
- BCL2L11 (BCL2 like 11)
- SERINC1 (serine incorporator 1)
- RPL41 (ribosomal protein L41)
